# ICI 118551

Organism: Homo sapiens
Source: Harmonizome dataset CTD Gene-Chemical Interactions
Set type: chemical
Association: gene-chemical associations by manual literature curation
Measurement: association by literature curation

An indane substituted at position 7 by a methyl group and at position 4 by a 3-(isopropylamino)-2-hydroxybutoxy group (the 2R,3S-diastereomer). (Chemical Entities of Biological Interest Ontology, CHEBI_73289)

Genes (26):
- ACTA2 (actin alpha 2, smooth muscle)
- ADRB1 (adrenoceptor beta 1)
- ADRB2 (adrenoceptor beta 2)
- ADRB3 (adrenoceptor beta 3)
- AGT (angiotensinogen)
- ARRB2 (arrestin beta 2)
- BAX (BCL2 associated X, apoptosis regulator)
- BCL2 (BCL2 apoptosis regulator)
- CALCA (calcitonin related polypeptide alpha)
- CALCB (calcitonin related polypeptide beta)
- GNAS (GNAS complex locus)
- GRK2 (G protein-coupled receptor kinase 2)
- IL18 (interleukin 18)
- IL5 (interleukin 5)
- IL6 (interleukin 6)
- KCNH2 (potassium voltage-gated channel subfamily H member 2)
- MAPK1 (mitogen-activated protein kinase 1)
- MAPK3 (mitogen-activated protein kinase 3)
- MAPK9 (mitogen-activated protein kinase 9)
- MMP2 (matrix metallopeptidase 2)
- MMP9 (matrix metallopeptidase 9)
- PTGS2 (prostaglandin-endoperoxide synthase 2)
- RB1 (RB transcriptional corepressor 1)
- REN (renin)
- TNF (tumor necrosis factor)
- VEGFA (vascular endothelial growth factor A)

Link: http://ctdbase.org/detail.go?type=chem&acc=C026777
